Organism: Macaca mulatta
Source: Gene Ontology annotations
Aspect: cellular component
Evidence codes: IBA biological aspect of ancestor; IEA electronic annotation

Genes annotated directly (5):
- DLAT (dihydrolipoamide S-acetyltransferase): part of, IBA; IEA
- F7CRT4: part of, IBA; IEA
- PDHA2: part of, IBA; IEA
- PDHB: part of, IEA; IBA
- PDHX: part of, IEA; IBA

Genes annotated directly: part of, IEA (4):
PDK2 DLD PDK1 PDHA1

GO term: pyruvate dehydrogenase complex
A multi-enzyme complex that catalyzes the oxidative decarboxylation of pyruvate to form acetyl-CoA. The complex comprises multiple copies of three enzymes referred to as E1, E2 and E3: pyruvate dehydrogenase (E1, which may be a homodimer or a heterotetramer of two alpha and two beta subunits, depending on species), dihydrolipoamide S-acetyltransferase (E2), and dihydrolipoamide dehydrogenase (E3). Additional proteins may also be present.
Identifier: GO:0045254
Synonyms: pyruvate dehydrogenase complex (lipoamide)
Parent terms: is a alpha-ketoacid dehydrogenase complex; is a acetyltransferase complex
